Transcription factor: ZNF676 (zinc finger protein 676)
Species: Homo sapiens
Database: ChEA3 tissue library, circulatory
Content: genes co-expressed with the factor in samples of this tissue

Co-expressed genes (299):
PGR, ID4, MPP7, CA1, RP11-795J1.2, NIBAN1, BNIP3P30, AKAP6, RP11-1110J8.1, AC117490.2, FYB2, RP11-766F14.2, CLIC5, SPMIP2, RP11-709A23.2, RP11-579O24.1, AC013461.1, ITGB1BP2, PALM2AKAP2, PCDHB16, SYNM, ETNPPL, AC007618.3, PCDHB15, STYXL2,
HSPE1P19, RP11-741G21.1, PLEKHM3, EEF1DP3, CLIC6, ZNF728, RP11-129G17.2, BRINP2, CCDC144CP, OR56B2, MEP1B, SLC38A8, RPL35P6, MMAA, OR56B1, RNF180, RAMP1, CTXND1, OR52N1, PCP4L1, SERPINA3, CSRP3, RP11-90O23.1, RPL7L1P3, MAGEB10,
EYA4, RASAL1, AC006026.12, OR52N3P, RP11-347H15.3, KCNQ3, PCDH9, HPR, FGF1, OR52N5, A1CF, SF3A3P2, ERN2, ZNF571, ZNF721, ENPP6, CACNA1C, HACD1, ZNF17, RP11-548K12.1, CHN2, ASH1L, ACTA1, MYO18B, HSPB8,
PCGF5, RPL21P50, MTND4P7, ZNF569, KIF21A, HP, TARS3, SPAG11B, CMYA5, CDC14B, MOB3C, UBE2L2, FAM177A1, APOBEC2, AC004076.7, DGKB, RP11-220I1.4, FFAR1, NECAB1, NRAP, AL353662.1, AC073476.1, B3GALT2, POPDC2, RP11-337A23.5,
BMAL1, MYPN, ZNF10, STK32A, PCDHGA5, TAC1, GRAMD4, ZNF699, RP11-144M17.1, ARHGAP5, VSNL1, PLA2G2C, GS1-124K5.2, TECRL, HDAC1P1, DIRC3, MYOT, MAPK4, RP11-820K3.3, AC007679.4, RP11-3K24.2, RP11-420K14.1, RP11-190C22.1, ABCD3, AOPEP,
RP6-22P16.1, FOXE1, MARK2P4, AL049794.1, HMGB3P18, FAT2, MYOCD, COBL, RPL31P20, RRAD, ZDHHC11B, RP11-507M3.1, PM20D1, ESRRG, RPL39P28, VN2R3P, LAMTOR3P2, AC074338.4, RNF43, C11orf96, TMEM38B, COX6B1P3, MYH11, RP11-159F24.2, FCF1P7,
RP11-420K10.1, UBE2V1P3, EIF1P1, FDX1, ETF1P2, HSPB7, AS3MT, USP6, IGSF9B, CLNK, BARX1, CLPS, AC004920.2, SNX29P2, TMPRSS11A, SMG1P4, SUGT1P2, HIGD1AP14, RP11-829H16.1, CTD-2309H9.4, CHRNA2, ADAMTS4, RP11-480N24.4, FCGR1CP, C8orf34,
OR4F13P, ILDR1, GPRASP1, TRAJ32, ITIH4, ZNF542P, MYBPC2, RP11-141C7.5, FBXO16, TMPRSS11CP, EMX1, RP11-63A23.2, PLEKHA7, NDUFB9P1, LAIR2, RP11-561N12.2, MTCO2P33, RP11-589N15.1, RP11-790I12.6, MTURN, NDUFB5P1, ATP2A2, POLR3GP1, GARIN4, TRAJ4,
DPPA5P1, EFCAB14P1, TMPOP1, PTP4A1P5, RP11-618I10.3, SMIM11P1, TRAV5, MRPL40P1, H2BC2P, RP11-704M14.2, KB-1517D11.2, GPR55, CTD-2200P10.3, RP11-164O23.5, RPSAP73, CYCSP1, RP11-622A1.1, ZNF680P1, GPATCH11P1, RP3-477M7.5, FADS2B, SETP7, NEURL1, CYCSP28, RP11-102M11.1,
RPL37P10, CYCSP44, RP11-178C3.1, STMND1, CTD-2647E9.1, HIGD1AP3, SULT6B1, SSX5, RP11-158I9.1, RP11-791G16.5, RPS29P12, RPL17P11, AC007325.1, ZAR1L, OR10AA1P, RPL7L1P2, LONRF2, TPSD1, RP11-8L18.2, GOLGA8F, CTD-2006C1.13, ATP8A2P1, TRBJ2-1, AGGF1P6, GS1-115M3.4,
CTD-2057J6.2, CCL8, MR1, TMEM71, AC010980.2, C1DP4, SYT13, CEACAM4, EIF4E2P2, SH3GL3, RPL31P9, CEP83, RP11-147I3.1, A2ML1, XTBD1P2, KLF3P1, SMIM35, RP11-834C11.12, NDUFS5P3, RAB21, GLP1R, RP11-68I18.2, RPL13AP, SYTL3, CTC-398G3.1,
RP11-331H13.1, LGALS7B, RPL21P24, FRMD8P1, RP11-546M4.1, MPP3, PDLIM5, HMGN2P34, SYCP2, RNLS, BARX2, CYCS, ATP6V0CP2, TPPP, MRPS18CP4, SH2D6, CYCSP43, KLF2P1, RPS20P22, CYCSP30, C19orf38, ATP5MKP1, SLC5A1, HMGN2P9
